# lens morphogenesis in camera-type eye

Organism: Gallus gallus
Source: Gene Ontology annotations
Aspect: biological process
Evidence codes: IBA biological aspect of ancestor; IEA electronic annotation; IMP mutant phenotype; NAS non-traceable author statement

The process in which the anatomical structures of the lens are generated and organized. The lens is a transparent structure in the eye through which light is focused onto the retina. An example of this process is found in Mus musculus.

Genes annotated directly (4):
- FGF2 (fibroblast growth factor 2): involved in, NAS PMID:8789806
- PROX1 (prospero homeobox 1): involved in, IEA
- SOX11 (SRY-box 11): involved in, IEA
- TDRD7 (tudor domain containing 7): involved in, IMP PMID:21436445; IBA; IEA

Further genes annotated to more specific terms (3):
- ATF4 (activating transcription factor 4)
- EPHA2 (EPH receptor A2)
- HIPK2 (homeodomain interacting protein kinase 2)

Identifier: GO:0002089
Synonyms: lens morphogenesis; lens morphogenesis in camera-style eye
Parent terms: is a anatomical structure morphogenesis; part of lens development in camera-type eye; part of camera-type eye morphogenesis
Child terms with annotated genes: lens induction in camera-type eye (1); lens fiber cell morphogenesis (3)
